GO term: sterol response element binding
Species: Macaca mulatta
Database: Gene Ontology annotations
Description: Binding to a sterol response element (SRE), a nonpalindromic sequence found in the promoters of genes involved in lipid metabolism.
Identifier: GO:0032810
Synonyms: SRE binding
Parent terms: is a RNA polymerase II cis-regulatory region sequence-specific DNA binding
Aspect: molecular function
Evidence codes: IEA electronic annotation

Genes annotated directly (3):
- SREBF1 (sterol regulatory element binding transcription factor 1): enables, IEA
- SMAD3 (SMAD family member 3): enables, IEA
- NR1H3 (nuclear receptor subfamily 1 group H member 3): enables, IEA
